Nono (non-POU-domain-containing, octamer binding protein)
Mus musculus, TFLink, small-scale evidence

Targets (2):
- Col2a1 (collagen, type II, alpha 1): inferred by curator [TRRUST]; PMID 29087512, 18677406
- Mia (MIA SH3 domain containing): inferred by curator [TRRUST]; PMID 24349210, 23672612, 29087512
